Organism: Saccharomyces cerevisiae
Source: YeastEnrichr library GO Biological Process 2018
Set type: genes annotated to a Gene Ontology biological process

Genes (66):
MRPL13, TMA7, RPL28, RPL2A, MSR1, RPS22A, RPL2B, RPL27A, RPL17B, RPL1A, RPS11B, MRPL11, RPS1A, RTC6, MRPL19, RPS11A, RPL29, SLS1, RPS24B, HCR1, MEF2, RPS1B, RPL15B, RPL3, MMF1,
RPL1B, RPS22B, MRPL10, RPL4A, MRPL1, RPL32, RPS0A, RPS10B, RPL16A, MRPL17, PTH4, RPL10, VAR1, RPL16B, RPL27B, MRP1, RPS20, MRPL15, MRP4, RPS24A, ARC1, MRP2, RPL30, TIF3, HTS1,
RPL5, MEF1, RPS10A, RPL25, RPL14B, PTH1, MRPL16, RPM2, RPL15A, RPL17A, MRP7, VAS1, RPL4B, TOS4, RPS23B, RPS23A

Set: translation (GO:0006412)
